Organism: Homo sapiens
Source: Enrichr library Rare Diseases GeneRIF ARCHS4 Predictions
Set type: genes associated with a disease
Resource: https://www.ncbi.nlm.nih.gov/gene/about-generif

Genes (200):
ABCA2, ACAP3, ADAM11, ADAM22, ADCY1, ADGRB2, ADGRL1, AGAP1, AGAP3, ANK2, APBA1, APBB1, APLP1, APP, ARHGAP21, ARHGAP35, ARHGEF25, ARHGEF4, ARNT2, ASPNAT, ATN1, ATP1A3, ATP1B2, ATP2B2, ATP2B3,
ATP6V0A1, ATP9A, B3GAT1, B4GALNT4, B4GAT1, BRSK1, BRSK2, BSN, C14orf132, CACNA1B, CACNG7, CADM3, CADM4, CALM3, CAMK2A, CAMK2B, CASKIN1, CDC42BPB, CELF3, CELSR2, CEND1, CHN1, CLIP2, CLIP3, CLSTN3,
CNTNAP1, CORO2B, CPLX2, CTIF, CTNND2, DAB2IP, DCLK1, DCTN1, DIRAS1, DIRAS2, DLG4, DLGAP1, DNAJB2, DNAJC6, DNM1, DOCK3, DYNC1H1, DYNLL2, ENO2, EPB41L1, FAIM2, FAM131B, FAM168A, FBXL16, GABBR1,
GABRA1, GABRD, GALNT17, GDI1, GNAO1, GPRC5B, GRIN1, HCN2, HECTD4, HPCAL4, JPH3, KCNA2, KCNC1, KCNJ9, KCNQ2, KIF1A, KIF1B, KIF3C, KIF5A, KLC1, KLC2, KNDC1, LGI3, LMTK3, LYNX1,
MAP1A, MAP2, MAP3K10, MAP4, MAPK8IP1, MAPK8IP2, MAPRE3, MAPT, MCF2L, MEGF8, MGAT5B, MTCL2, MTSS2, MTURN, NAPB, NCAM1, NCDN, NCS1, NDFIP1, NDRG2, NDRG4, NFASC, NLGN2, NPTX1, NPTXR,
NRXN2, NYAP1, OLFM1, PACS2, PACSIN1, PALM, PDZD4, PHYHIP, PIP5K1C, PKD1, PNMA8B, PPFIA3, PPFIA4, PPP2R2C, PREPL, PRKAR1B, PRRC2B, PRRT2, PSD, PSD3, PTPRS, RAB3A, RAB6B, RIMS3, RP5-1187M17.10,
RPH3A, RUNDC3A, RUSC2, SCAMP5, SCD5, SCRN1, SEPTIN3, SEPTIN5, SEZ6L2, SHC3, SLC12A5, SLC17A7, SLC1A2, SLC22A17, SLC25A23, SLC6A17, SLC8A2, SNAP25, SNAP91, SNCB, SNPH, SPTAN1, SPTBN2, SPTBN4, SRCIN1,
STMN3, STX1B, STXBP1, SULT4A1, SV2A, SV2B, SYN1, SYN2, SYNGR1, SYP, SYT1, SYT11, TEF, THRA, TMEM151B, TMEM59L, TMOD2, TNPO2, TOM1L2, TPPP, TUBB4A, UNC13A, UNC5A, YWHAG, YWHAH

Gene list: Cerebellar agenesis
